Organism: Caenorhabditis elegans
Source: Gene Ontology annotations
Aspect: biological process
Evidence codes: IBA biological aspect of ancestor; IEA electronic annotation; IEP expression pattern; IMP mutant phenotype; NAS non-traceable author statement

Genes annotated directly (10):
- bbs-1 (BBSome complex member BBS1): acts upstream of or within, IMP PMID:22922713
- che-11 (WD_REPEATS_REGION domain-containing protein): involved in, NAS PMID:28479320; IBA
- che-13 (Intraflagellar transport protein che-13): involved in, IEP PMID:12651157
- che-3 (Cytoplasmic dynein 2 heavy chain 1): involved in, IBA
- daf-10 (Intraflagellar transport protein 122 homolog): involved in, NAS PMID:28479320; IBA
- dyf-2 (WD repeat-containing protein dyf-2): acts upstream of or within, IMP PMID:22922713 | involved in, NAS PMID:28479320; IEA; IBA
- ift-139 (Tetratricopeptide repeat protein 21 homolog): involved in, NAS PMID:28479320; IBA
- ift-43 (Intraflagellar transport protein 43 homolog): involved in, NAS PMID:28479320
- ifta-1 (Anaphase-promoting complex subunit 4-like WD40 domain-containing protein): involved in, NAS PMID:28479320; IBA
- xbx-1 (Cytoplasmic dynein 2 light intermediate chain 1): involved in, IMP PMID:12802075; IEA; IBA

Complexes and other annotated entities (1):
- Intraflagellar transport complex A: involved in, NAS PMID:28479320

GO term: intraciliary retrograde transport
The directed movement of large protein complexes along microtubules from the tip of a cilium (also called flagellum) toward the cell body, mediated by motor proteins.
Identifier: GO:0035721
Synonyms: intraflagellar retrograde transport
Parent terms: is a intraciliary transport
